Transferrin measurement
Homo sapiens, DisGeNET, all sources

UMLS: C0202105
Class: Laboratory Procedure

Score 0.1 to 0.3 (6):
- BMAL1 (basic helix-loop-helix ARNT like 1)
- HFE (homeostatic iron regulator)
- TF (transferrin)
- FADS2 (fatty acid desaturase 2)
- TMPRSS6 (transmembrane serine protease 6)
- INHCAP (inhibitor of carbonic anhydrase pseudogene)
